Organism: Homo sapiens
Source: Enrichr library Rummagene signatures
Set type: gene sets mined from supplementary tables of open-access papers
Resource: https://rummagene.com/

Labelled down (17):
CREB1 EGR3 ESRRA FOXD3 FOXJ1 HSF2 JUN MYB NFIL3 NRF1 SF1 SOX5 STAT1 TTF1 VSX2 YY1 ZBTB14

Set: PMC4496176-oncotarget-06-8687-s003.xls-breast Down-Regulated-05012 Parkinson S Disease 27
Study: PMC4496176
